AMINOGLYCOSIDE ANTIBIOTIC
Homo sapiens, DGIdb

Targets (9):
- CASR (calcium sensing receptor): NCI
- CDKN1B (cyclin dependent kinase inhibitor 1B): NCI
- GDNF (glial cell derived neurotrophic factor): NCI
- HEXB (hexosaminidase subunit beta): NCI
- NTF3 (neurotrophin 3): NCI
- PTH (parathyroid hormone): NCI
- STIM2 (stromal interaction molecule 2): NCI
- TG (thyroglobulin): NCI
- TPM3 (tropomyosin 3): NCI
